positive regulation of inhibitory G protein-coupled receptor phosphorylation (GO:1904325)
Homo sapiens, miEAA, GO Annotations indirect mature

microRNAs (2):
hsa-miR-16-5p, hsa-miR-10b-5p
